nicotinate-nucleotide adenylyltransferase activity
Sus scrofa, Gene Ontology annotations

Catalysis of the reaction: nicotinate beta-D-ribonucleotide + ATP + H+ = deamido-NAD+ + diphosphate.

Identifier: GO:0004515
Synonyms: ATP:nicotinate-nucleotide adenylyltransferase activity
Parent terms: is a adenylyltransferase activity
Aspect: molecular function
Evidence codes: IBA biological aspect of ancestor; IEA electronic annotation

Genes annotated directly (3):
- NMNAT1 (nicotinamide nucleotide adenylyltransferase 1): enables, IEA; IBA
- NMNAT2 (nicotinamide nucleotide adenylyltransferase 2): enables, IEA; IBA
- NMNAT3 (nicotinamide nucleotide adenylyltransferase 3): enables, IEA; IBA
